PMC5867295 F4
Homo sapiens, Enrichr library PFOCR Pathways 2023

Study: PMC5867295
Set type: genes read from a pathway figure of a published paper
Resource: https://pfocr.wikipathways.org/

Genes (12):
- ADAMTS5 (ADAM metallopeptidase with thrombospondin type 1 motif 5)
- ALPL (alkaline phosphatase, biomineralization associated)
- ATF2 (activating transcription factor 2)
- CD36 (CD36 molecule (CD36 blood group))
- COL10A1 (collagen type X alpha 1 chain)
- COL2A1 (collagen type II alpha 1 chain)
- CXCL1 (C-X-C motif chemokine ligand 1)
- IL16 (interleukin 16)
- MMP13 (matrix metallopeptidase 13)
- RUNX2 (RUNX family transcription factor 2)
- SIRT6 (sirtuin 6)
- SP1 (Sp1 transcription factor)
